mRNA_ASCL2_19796622
Homo sapiens, Harmonizome dataset ESCAPE Omics Signatures of Genes and Proteins for Stem Cells

Study: PMID:19796622
Set type: PubMedID
Association: gene-PubMedID associations by PubMedID of publication reporting gene signature
Measurement: association by data aggregation

Positive association (1514):
A4GALT, ABCA4, ABCA7, ABCB11, ABCB9, ABCG1, ABCG4, ABHD14B, ABHD15, ABHD3, ABI3, ABLIM1, ABLIM2, ABTB3, ACAA2, ACKR2, ACKR3, ACKR4, ACOD1, ACOT12, ACP3, ACP5, ACSS1, ACTA1, ACTA2,
ADAMTS16, ADAMTS17, ADAMTS4, ADAMTS5, ADAMTS7, ADCY2, ADCY5, ADCY6, ADD3, ADGRG1, ADGRG5, ADGRG6, ADGRV1, ADRA2A, AFAP1, AFF1, AGBL2, AGGF1, AGO4, AGRP, AIF1L, AIFM3, AIRN, AK8, AKAP6,
ALCAM, ALDH1A2, ALDH1B1, ALOX12P2, ALPL, AMIGO2, AMN, AMOT, ANAPC2, ANK3, ANKRD2, ANKRD33B, ANKRD35, ANKRD63, ANKS6, ANO5, ANXA11, ANXA4, ANXA5, AOC2, AOC3, AOPEP, AP3B2, AP3M2, APBA3,
APBB1, APH1B, APOBEC2, APOF, AQP3, ARHGAP24, ARHGAP29, ARHGAP42, ARHGAP6, ARHGEF10, ARHGEF6, ARID3A, ARID5A, ARL4C, ARMC9, ARMH4, ARPP21, ARRB1, ARRDC5, ARSB, ARSI, ARSJ, ART5, ARVCF, ASAP2,
ASB4, ASB9, ASPA, ASPH, ASPRV1, ATOH8, ATP11A, ATP1B1, ATP2A1, ATP2B2, ATP2C2, ATP6V0A4, ATP6V1C2, ATP8A1, ATP8A2, AURKC, B3GAT2, B4GALT1, BACE2, BAG3, BAHD1, BAIAP2L1, BAIAP2L2, BCL2L14, BCL7C,
BCOR, BDKRB2, BHMT, BHMT2, BIK, BMP7, BNC1, BPNT1, BRDT, BSN, BTBD17, BTG1, BTG2, BTN1A1, BTRC, C11orf16, C11orf52, C11orf87, C1QTNF1, C2CD2L, C2CD5, C3orf18, C3orf62, C3orf70, C8orf34,
CA7, CABP2, CABYR, CACNA1G, CACNA2D2, CACNA2D3, CADPS, CALB2, CALCOCO2, CALCRL, CALD1, CALHM5, CALML4, CAMSAP3, CAPN5, CARD11, CARMIL2, CASP12, CASP7, CASR, CASTOR2, CBFA2T2, CBFA2T3, CBLN4, CCDC102A,
CCDC117, CCDC136, CCDC149, CCDC172, CCDC180, CCDC68, CCL2, CCL25, CCNA1, CCNG2, CCNJL, CCPG1, CCR7, CD164L2, CD2, CD274, CD276, CD300E, CD40, CD55, CD63, CD7, CD83, CD8B, CD99L2,
CDA, CDC25B, CDC42EP5, CDH11, CDH13, CDH20, CDH3, CDHR1, CDHR5, CDK15, CDK5R1, CDKN1A, CDO1, CDX2, CEBPA, CEND1, CEP112, CEP350, CFAP157, CFAP206, CFAP299, CFC1, CGNL1, CHDH, CHGB,
CHPT1, CHRD, CHRNA4, CHRNB1, CHRNB2, CHRNG, CHST11, CHST2, CIC, CITED4, CIZ1, CKB, CLDN10, CLDN23, CLDN4, CLDN5, CLEC12A, CLIC1, CLIC5, CLSTN2, CMIP, CMPK2, CNTN1, COL11A1, COL14A1,
COL23A1, COL4A5, COL6A3, COL9A1, COL9A2, COLEC11, COMP, COPZ2, COTL1, CPEB3, CPLX2, CPLX3, CPLX4, CPM, CPNE5, CPSF4L, CPVL, CPXM2, CREB3L2, CREM, CRIP1, CRIP2, CRISPLD2, CRTC3, CRYBA1,
CRYBA2, CRYGB, CSGALNACT1, CSNK1E, CSNK2A2, CST3, CTDSP2, CTR9, CTSC, CTSH, CTSW, CTTNBP2, CUEDC1, CUX2, CXCL10, CXCL12, CYBA, CYP1A2, CYP1B1, CYP2C8, CYP39A1, CYP3A7, CYP4F8, CYP4V2, DAPK2,
DBNDD1, DCLK2, DCLK3, DDAH2, DDHD1, DDIT4, DENND1C, DENND3, DERL3, DHRS7, DICER1, DIP2A, DISP2, DKK1, DKK3, DLEU2, DLEU7, DLG3, DLG5, DLL1, DLL3, DLL4, DLX3, DMGDH, DMRT1,
DMRT2, DMRT3, DMRTA1, DMRTA2, DMRTC2, DNAAF9, DNAH1, DNAH10, DNAH2, DNAH9, DNAJA4, DNAJC6, DNER, DNHD1, DNM1, DOC2B, DOCK1, DOK4, DPPA3, DPYSL2, DRAM2, DRC3, DRD1, DSC2, DSG1,
DSPP, DTX3L, DUSP10, DUSP26, DUSP9, DYNLT3, DYSF, DZIP1, E2F2, EAF2, EBI3, EDNRA, EFNA1, EFNB1, EHF, EHHADH, EIF3A, ELF1, ELF3, ELFN1, ELOVL6, ELP4, EML1, EML6, EMP2,
EMX1, ENDOD1, ENTPD2, ENTPD3, ENTPD5, EPHA4, EPHA7, EPHB2, EPHB3, EPHX2, EPHX3, EPPIN, EPS8L2, ERAP1, ERBB3, ERC2, ERO1B, ERP44, ESPN, ESRP2, ESRRB, ESX1, ETS1, EVA1A, EVA1B,
EVI5L, EVX1, EXPH5, EXTL3, EYA2, EYA4, EZH1, FABP3, FABP7, FADS2, FAM110A, FAM110C, FAM135B, FAM13A, FAM169BP, FAM209B, FAM219A, FAM221A, FAM241B, FAM3B, FAM3D, FAM50B, FANK1, FAR2, FAT3,
FBXL12, FBXL21P, FBXL22, FBXO32, FBXW10, FCMR, FES, FFAR2, FFAR4, FGD1, FGF14, FGF18, FGF21, FGF22, FGF5, FGFR2, FHDC1, FHIP1A, FHOD1, FICD, FLRT3, FLT3LG, FLVCR2, FMO5, FOXD1,
FOXD4, FOXF2, FOXL2, FRAT1, FREM2, FREY1, FRK, FRMD6, FRMPD1, FRY, FRZB, FURIN, FUT4, FXYD6, FYB2, FYRD1, G0S2, GABRA3, GABRP, GAD1, GALNS, GALNT12, GALNT9, GALR2, GALR3,
GATA2, GBP1, GBP2, GBP3, GBP6, GCGR, GCKR, GCM2, GCOM1, GDF9, GFI1B, GGT7, GGTA1P, GIMAP7, GJA4, GJB1, GJB3, GJB5, GJD2, GJD3, GLI2, GLIPR2, GLIS2, GLIS3, GLRX,
GMNN, GNAI2, GNB4, GNG8, GPAT3, GPC1, GPD1L, GPM6A, GPR146, GPR155, GPR156, GPR17, GPR20, GPR37L1, GPR83, GPRC5A, GPRC5B, GPRC5C, GPX4, GRAMD1A, GRAMD2B, GRB7, GRHL3, GRID2, GRIFIN,
GRIK4, GRIN2C, GRIN3A, GRINA, GRIP2, GRK3, GRN, GSDME, GSTM1, GSTM2, GSTM3, GSTM5, GULOP, GYG1, GYS2, GZMM, H2BP2, H6PD, HABP4, HACL1, HARBI1, HAS3, HAT1, HBE1, HDAC11,
HEATR6, HEBP1, HEBP2, HECW1, HELZ, HEPH, HERC3, HERC5, HES1, HES5, HES6, HESX1, HEXA, HEY1, HEY2, HEYL, HHAT, HHIPL1, HID1, HIGD1B, HIP1, HIP1R, HIPK2, HIVEP3, HK1,
HKDC1, HMCN1, HMGB3, HMGN5, HMGXB4, HMX2, HNMT, HORMAD2, HOXC4, HPX, HRC, HRH3, HS3ST3B1, HS6ST1, HS6ST2, HSBP1L1, HSDL1, HSH2D, HSPA12A, HSPA12B, HSPB2, HTR1D, ID1, ID2, ID3,
ID4, IDNK, IFI27L1, IFI35, IFIH1, IFIT1, IFNL2, IFT43, IGDCC4, IGF1, IGF1R, IGF2-AS, IGF2BP1, IGFBP2, IGFBP5, IGFBPL1, IGSF1, IGSF8, IGSF9B, IHO1, IL10RB, IL15, IL15RA, IL17F, IL17RB,
IL17RC, IL18, IL1RAP, IL7, INAFM1, INHA, INPP5J, INPPL1, INSIG1, INSR, INSYN1, IRF1, IRF2, IRF2BP2, IRGM, IRS4, IRX1, IRX2, IRX3, IRX4, ISG15, ISL1, ISL2, ISX, ITGA11,
ITGA7, ITGA9, ITGB1BP2, ITGB3, ITIH1, ITIH5, ITLN1, ITPR3, JADE3, JAK2, JAKMIP1, KALRN, KANK1, KAZALD1, KAZN, KCNC1, KCNC4, KCNE3, KCNG3, KCNH2, KCNH8, KCNJ12, KCNK6, KCNN1, KCNQ1,
KCNQ4, KCNRG, KCNT1, KCTD18, KCTD7, KDR, KHDC1L, KHSRP, KIAA0513, KIAA1549, KIF5A, KIRREL1, KIT, KITLG, KLF2, KLF4, KLHDC7A, KLHL13, KLHL21, KLHL24, KLHL3, KLHL5, KLK3, KLK5, KLK7,
KNDC1, KPNA7, KRT12, KRT16, KRT17, KRT6A, KRT7, KRT79, KRT9, LAMA5, LAMP2, LAMTOR2, LARGE2, LAYN, LCLAT1, LDAF1, LDHB, LDLRAD3, LDLRAP1, LEFTY1, LEFTY2, LETM2, LETMD1, LFNG, LGALS1,
LGALS2, LGALS3BP, LHPP, LHX1, LIMA1, LIMK2, LIX1, LMAN1L, LMBRD2, LMO1, LMO7, LNX1, LOC102723903, LPAR3, LPCAT2, LPO, LRIG1, LRIG2, LRRC15, LRRC18, LRRC20, LRRC4, LRRC75B, LRRC8D, LRRC8E,
LRRK2, LRRN4, LRRN4CL, LRTM2, LSP1, LTC4S, LURAP1L, LXN, LY6G6E, LYPD1, LYPD6B, LYRM1, LZTS2, MACC1, MACROD2, MACROH2A1, MAF, MAFB, MAGEF1, MALT1, MAN1C1, MAN2A1, MAP2K6, MAP3K6, MAPK4,
MAT1A, MBNL3, MBP, MCAM, MDFIC, MED12, MEF2D, MEIG1, METTL27, MEX3B, MFSD6, MGARP, MGAT4A, MGAT4C, MGAT5, MICAL2, MIMS2, MINDY2, MISP, MKX, MLPH, MMD, MMP15, MNX1, MOB3C,
MOBP, MOCOS, MOK, MORN1, MOSPD1, MPP1, MPPE1, MPPED2, MPZL1, MRGPRE, MRPL23, MRPS24, MSC, MST1R, MSX2, MT4, MTNR1B, MUC1, MUC13, MUC16, MUSTN1, MVB12B, MX2, MXD4, MYADML2,
MYB, MYBPC3, MYCBPAP, MYH11, MYLIP, MYO18A, MYO18B, MYO1A, MYO5C, MYOM2, NAAA, NAALAD2, NALCN, NANOS3, NAV1, NBEAL1, NBL1, NCCRP1, NCMAP, NDRG1, NEAT1, NEBL, NEIL3, NEK5, NEUROG3,
NFATC4, NFKBIA, NFKBIZ, NHSL3, NINJ1, NINJ2, NINL, NIPAL2, NKD1, NKX2-6, NKX3-1, NLRP4, NLRP5, NME5, NMI, NOCT, NOD2, NOL3, NOL4, NOL4L, NPC1, NPC1L1, NPPC, NPR2, NPY,
NR1H3, NRARP, NRK, NSG2, NUAK2, NUDT7, NXN, NXPE3, NXPE4, OAS1, OC90, OLFML2A, OPLAH, OPTN, OR13G1, OR4C13, OR4D6, OR4N5, OR5M11, OSBPL10, OSBPL3, OXA1L, PABPN1L, PADI3, PADI4,
PAK1IP1, PAK3, PALM, PAQR5, PAQR8, PARM1, PARP12, PARP14, PARP3, PARP4, PARP9, PATL2, PAX3, PCARE, PCDHAC2, PCGF5, PCLO, PDCD4, PDE1C, PDE2A, PDE4B, PDE8B, PDGFRB, PDHX, PDK1,
PDK4, PDLIM3, PDLIM4, PDPN, PDZK1, PDZRN3, PDZRN4, PEG10, PELI2, PER2, PFKM, PGAM2, PGAP1, PGLYRP1, PGM2, PGPEP1L, PHACTR3, PHAF1, PHC2, PHETA1, PHF13, PHF19, PIK3CB, PINK1, PIRT,
PITX1, PIWIL1, PKD2L1, PKD2L2, PKIB, PKNOX2, PKP1, PLA2G12B, PLA2G4E, PLA2G4F, PLAC1, PLCH2, PLD1, PLEKHF2, PLEKHG1, PLEKHG3, PLEKHG5, PLEKHH3, PLET1, PLIN3, PLK3, PLPP3, PLPP5, PLS3, PLXDC1,
PLXNA2, PMEPA1, PMP22, PNMT, PNPLA7, PODN, POGLUT3, POLN, POU6F1, PPIP5K1, PPM1E, PPP1R12B, PPP1R13B, PPP1R16B, PPP1R1B, PPP2R2B, PRAMEF12, PRDM1, PRDM6, PRDM8, PREX1, PRICKLE2, PRICKLE3, PRKCH, PRKCQ,
PRKG1, PRLR, PRMT2, PROC, PROCA1, PROX1, PROZ, PRR19, PRRT1, PRRT4, PRSS22, PRXL2A, PSMA1, PSMB10, PSMB8, PSMB9, PSME1, PSME2, PTCH1, PTCRA, PTGR1, PTPN13, PTPRB, PTPRM, PTPRT,
PTPRZ1, PYCARD, PYGB, PYGL, PYY, QRICH2, RAB20, RAB30, RAB39A, RAB3IL1, RABGAP1L, RAI1, RALGDS, RAMP2, RANBP3L, RAP1GAP2, RAPGEF5, RASD1, RASGEF1A, RASGRP1, RASGRP2, RASSF4, RASSF5, RAX, RB1,
RBM47, RBMS2, RBMY1A1, RBP1, RCAN1, REC114, RECK, REL, RELB, RELL1, RETREG1, RFLNA, RGCC, RGMA, RGMB, RGS16, RGS3, RGS7, RGS8, RHBDL1, RHPN2, RILP, RIPOR1, RLN1, RNASEL,
RNF103, RNF114, RNF122, RNF135, RNF144B, RNF148, RNF152, RNF180, RNF182, RNF213, RNF7, ROR1, ROR2, RORC, RP2, RPGRIP1, RPL22, RPS27A, RPS6KL1, RSAD2, RSPH10B2, RTKN2, RTL8B, RTN1, RTN4RL1,
RTP4, RUFY2, RUNDC3A, RUSC1, RUSC2, RYR2, RYR3, S100A13, S100A14, S100A16, S100A5, S1PR2, SAA2, SAA3P, SACK1B, SAPCD1, SATB2, SCAMP1, SCG5, SCMH1, SCN2B, SCN4B, SCNN1A, SCP2D1, SCRN1,
SCT, SCUBE3, SCX, SDC2, SDC4, SEC22C, SEL1L3, SELENON, SELENOP, SELENOV, SEMA3F, SENP7, SEPHS1, SERINC5, SESN3, SEZ6, SFI1, SFMBT2, SFXN4, SFXN5, SGCB, SGCE, SGCZ, SGK3, SGPP2,
SGSM1, SH2D3C, SH2D4A, SH3BGRL, SH3BP5, SH3GLB1, SH3RF2, SHB, SHISA2, SHROOM3, SIGLEC5, SIK1, SIK2, SIN3B, SIX2, SLAIN1, SLC10A1, SLC12A6, SLC12A8, SLC13A4, SLC15A1, SLC15A2, SLC16A4, SLC16A5, SLC16A9,
SLC18A2, SLC18B1, SLC19A3, SLC1A2, SLC22A1, SLC22A15, SLC22A17, SLC22A23, SLC22A3, SLC22A4, SLC22A5, SLC23A3, SLC25A2, SLC25A20, SLC25A30, SLC25A51, SLC25A53, SLC26A9, SLC29A1, SLC2A1, SLC2A3, SLC2A6, SLC30A2, SLC35D4, SLC35G1,
SLC35G2, SLC37A1, SLC37A2, SLC39A11, SLC39A4, SLC40A1, SLC44A1, SLC44A2, SLC44A3, SLC45A3, SLC45A4, SLC49A3, SLC4A1, SLC4A8, SLC50A1, SLC5A5, SLC66A2, SLC6A11, SLC6A13, SLC6A4, SLC6A7, SLC7A8, SLC7A9, SLC8A1, SLC8B1,
SLC9A6, SLC9A7, SLC9A8, SLCO4C1, SLF1, SLIT2, SLTM, SMAD3, SMAD6, SMARCA2, SMARCD2, SMIM5, SMOC2, SMPD1, SMPDL3A, SMTNL2, SNAI1, SNAI2, SNCA, SNPH, SNX21, SNX29, SNX30, SOBP, SOCS1,
SORBS1, SORCS2, SORT1, SOX17, SOX18, SPHKAP, SPIC, SPINK7, SPIRE2, SPNS2, SPO11, SPON1, SPP1, SPPL2A, SPSB1, SPSB4, SPTB, SPTBN2, SPTLC2, SQSTM1, SRGAP3, SRGN, SRRM4, SSH1, SSPOP,
SSUH2, ST6GALNAC2, ST8SIA1, ST8SIA2, ST8SIA5, STARD4, STARD8, STAT1, STAT2, STRA6, STRA8, STXBP1, STXBP4, STXBP5L, SVOPL, SYCP3, SYNC, SYNE1, SYNPO2L, SYT13, SYTL3, TAAR8, TACR2, TAFA4, TAMALIN,
TANC2, TAP2, TAPBP, TAPBPL, TBC1D8, TBC1D9B, TBX3, TBX4, TBX6, TCAF1, TCN2, TCP11, TCP11X2, TDRD7, TDRP, TEAD1, TEAD4, TEK, TESMIN, TEX19, TFAP2B, TFAP2C, TFCP2L1, TFEB, TGFB3,
TGFBR2, TH, THBD, THRB, THSD4, THSD7A, TIAM1, TIAM2, TIGD3, TINAGL1, TIPE1, TJP3, TLE6, TM6SF1, TMCC2, TMEM100, TMEM106A, TMEM108, TMEM114, TMEM117, TMEM119, TMEM130, TMEM131L, TMEM140, TMEM145,
TMEM154, TMEM171, TMEM181, TMEM184A, TMEM191C, TMEM200A, TMEM213, TMEM231, TMEM25, TMEM255B, TMEM278, TMEM38A, TMEM50B, TMEM86A, TMPRSS3, TMPRSS4, TMPRSS7, TMT1A, TMTC4, TNFAIP8, TNFRSF11B, TNFRSF13C, TNFRSF25, TNIP1, TNNC1,
TNNC2, TNNI2, TNNI3K, TNNT1, TNNT3, TNRC18, TNS4, TOB1, TOX3, TP53INP1, TP63, TPCN1, TPD52, TPGS2, TPH1, TPPP, TPPP3, TPRG1, TPRN, TRAF1, TRAK1, TREML4, TRH, TRIL, TRIM14,
TRIM21, TRIM34, TRIM47, TRIM5, TRIM61, TRIM62, TRMT2B, TRMT9B, TRPA1, TRPM6, TRPV4, TSC1, TSC22D1, TSC22D3, TSKS, TSPAN1, TSPAN9, TTC12, TTC28, TTC39A, TTC7A, TTC7B, TTC9B, TTLL7, TTYH2,
TUBA1A, TUBAL3, TUBB3, TUBG2, TULP4, TXLNB, TXNDC2, UBA7, UBALD2, UBE2H, UBE2L6, UBE2QL1, UBXN10, UCN2, ULK1, ULK2, ULK3, UNC79, UPK3A, UPK3BL1, URGCP, USP13, USP2, USP29, USP43,
USP53, VASH1, VASP, VEZF1, VGLL1, VGLL3, VIPR1, VPS54, VSIR, VWA1, VWA5A, VWA5B2, VWDE, VWF, WBP2, WDFY4, WDR17, WDR81, WFIKKN2, WHRN, WIPF1, WIPI1, WLS, WNK4, WNT16,
WNT3A, WNT6, WNT7B, WNT8A, WWTR1, XAF1, XBP1, XIST, XPNPEP2, YPEL2, YPEL5, ZBTB10, ZBTB42, ZBTB44, ZBTB46, ZBTB7C, ZC3HAV1, ZC3HAV1L, ZCCHC24, ZDHHC14, ZDHHC19, ZDHHC9, ZEB1, ZFAND4, ZFAND5,
ZFPM1, ZMYM3, ZNF202, ZNF467, ZNF516, ZNF521, ZNF546, ZNF559-ZNF177, ZNF641, ZNF705A, ZNF780A, ZNFX1, ZNRF1, ZYG11A

Negative association (595):
HMGA2, NRGN, CFAP263, HAS2, H2BC8, HAPLN2, HS3ST4, FNDC1, HOXB7, DPYS, FRMD4A, CLTB, CAV2, APLN, CYP11A1, FUT9, METTL8, HES3, DIRAS1, COX8C, CITED1, LHX4, ELOVL3, HOXC12, LOXL2,
MGMT, MAL2, GALNT13, LTB4R, HELT, JAG1, HAVCR1, HAAO, MAPK11, CTXN3, DIO3, LRRC2, FGF4, CEACAM1, CFAP77, MYH8, MCF2, FEV, EPHA2, ERICH2, CDKN1C, TMEM273, CACNB2, NKX2-8, NR2E3,
CHAD, CHD5, ESRRG, LTB4R2, NT5E, C1QTNF9, OR9A2, EPHB1, INHBB, NUCLEOLIN, KLB, MAB21L4, CFAP43, EN1, C2orf81, GPR6, ANXA1, DSCAML1, EFCAB14, ITPR2, ACTL7B, ARHGEF9, LRFN1, CMBL, GABRA4,
LIPH, PALM2AKAP2, LTA, MYC, GDPD2, FGF13, NPHS1, DACH1, CCDC112, H1-6, GRM6, GPR135, AIRE, PGCKA1, DAPP1, ABRACL, GAP43, GSG1, LIFR, BAALC, ADM2, PLPPR5, EDN1, MOXD2P, ICOSLG,
JPH4, ADIPOQ, COL2A1, ELN, CABS1, KCTD16, MCTS2, CNNM1, CHRM3, EBF1, C8A, JADE2, LST1, CFAP221, ADAM20, HOXC6, ITPK1, DOK2, GFOD1, GDF5, BCL6B, MS4A6A, LPL, BMP8A, ERN2,
GRID1, LMCD1, MLANA, OR1N1, F2R, GGNBP1, CLMP, DCBLD1, MYRF, AADAC, LAMA2, BCAM, CCN3, HOXC9, CBLN2, HYCC2, B3GNT4, HCST, ITPKA, CRCT1, ANPEP, HAS1, CCDC110, ADGRB3, IGIP,
NKX2-3, NOX4, HDX, GPC4, BMAL2, NEFL, CDK6, ETV4, DAB1, MLH3, KIAA0408, EFNA5, ONECUT1, PLAAT1, CDH2, LAPTM5, IL13RA1, ENC1, GRIA3, HOXA6, EGR1, CFAP161, FTHL17, MAEL, IL27RA,
MAP3K8, NKX2-4, HIC1, MATN2, MCC, NXPH1, GLRB, ELK3, DHH, CDRT4, BMPER, FGF10, DEFA6, C3orf52, CCNE1, ITGAL, JPH1, CYP2U1, NTN1, HOXD13, KCTD8, MYO15A, MEF2C, LOC646862, NPR3,
NTNG2, GFRA1, CASQ1, CSMD2, CDC42EP1, KLF5, H2BC27P, CD37, FKBP10, CAPN2, LOXL4, EGR4, BOK, CD163, MS4A7, MARK1, MYL7, GNG13, ARL4A, CFAP144P1, HLF, DUSP18, DLX6, BRSK1, CXCL16,
CHST13, CYP2B6, MLLT11, DPP4, IRF2BPL, ISOC2, GPR62, GNA14, LSM14B, NOG, EFNB2, MTARC1, CASQ2, HOXC13, FBXO17, ITGA8, FZD10, CYSLTR1, KCNMA1, F2RL1, HOXD8, KCNK4, NOXA1, CCDC154, LHX5,
OR5B21, OLIG1, CFAP276, C2orf72, CHST7, NKX2-2, OTUD6A, IL33, CLU, DLK1, EFCAB9, CLEC11A, DHRS4, AQP9, CCER2, DUSP6, COL17A1, HPCA, BOLA2, HCK, CRLF1, NPTXR, FAS, LGI3, JSRP1,
CLCN5, HMCES, ALX1, FGF17, KLHL35, DOCK5, NLE1, GABRR1, HORMAD1, CFAP119, GGT1, GALNT3, EGFR, MMRN2, LOC100132146, DEFB128, ETV1, CLCA3P, MEIS2, KCNH5, LOC101928220, MYL9, JARID2, BCL11A, ABCB5,
CEBPD, KLHL9, H4C12, ADRB1, CNN1, MLC1, AASS, AHNAK, LGR6, HES2, FST, OR8G1, ADAM22, CD163L1, AP1S3, GPR160, DPPA2, GFRA3, MAGIX, LAMA1, FGF8, GPM6B, L1TD1, FGF3, GVINP1,
KCNS1, CEACAM20, C21orf91, LDHA, NTRK2, NCAM1, CA3, AKR1B1, LCTL, FCRLB, OVOL1, ARFGEF3, NEFH, AOAH, KIRREL2, DEFA3, GPR139, GABBR1, MRC1, CMKLR2, HIGD1C, CA5A, LRRN2, LONRF2, EPOP,
CDYL2, GDNF, DLX5, CILP2, H4C11, NR1I2, LAMA4, GGT6, KLF14, CNTN6, IRX5, GPR142, CALCB, NFIB, CKM, FOXD3, KCNF1, OPRK1, CILP, IFI44, CNTFR, LY6K, LRRC8B, EXT1, BCL2,
IL24, MAGEE2, NLRC4, COXFA4L2, CPS1, CALCA, MPPED1, CTH, GIP, DEFA4, DNAJC11, CYP2S1, ATP1B2, C11orf71, DNMT3B, MLLT3, BCL2L15, FGF20, DEFA1, ATP13A4, CLNK, MBNL1, DIPK2A, OR1N2, BMP8B,
HOXB6, NFIX, IER3, NKX6-3, BAZ1A, C9orf152, CDC42BPA, ATP1A4, ABCG2, GDF1, OR56B1, INSM1, MPP4, GBX2, INSL3, DOCK2, OR2G6, BASP1, LONRF3, MARVELD1, BBS10, LAMC1, FAP, MS4A14, NUDT12,
GRB10, LEMD1, HOXB8, EREG, CDKL4, EDN2, FJX1, LDB2, NR3C1, APOL6, EPHA1, FETUB, CASP4, FRMD3, HIPK1, GALNT6, EN2, NES, FCGR2B, BOC, MEIOB, CYSLTR2, LGI4, CRYAA, KCNJ11,
CADM4, NOBOX, CABP1, ANKK1, ETV6, GABRA5, CLMB, CD44, C4A, CPEB1, BCL11B, EPB41L1, IGFBP3, DIO1, APOD, C12orf60, C6orf141, AKAP14, FASTKD5, LRIF1, ANO2, C1QTNF5, SLC60A1, ADCYAP1R1, APOB,
HK2, ADAMTS19, COPS3, ENO3, MYO1G, DBX1, ANKRD52, ARMCX1, ASXL3, CACNG8, C4B, ANXA3, DNAJB5, GLI3, MAGEB4, HOXD1, ANXA10, KNG1, GBX1, CDC14B, CMTM4, ERMN, LAMC2, MYO1F, CCDC122,
GLT1D1, NKPD1, HOXB1, LY6D, CLCNKB, GATA5, ERAS, ANK2, ABCA1, CD52, FBXO11, H2AC13, NIM1K, NEU2, EFCAB10, IER5L, ADGRL2, HOXA10, GABRB3, C1QTNF2, KLK8, ACP6, HOXC8, CHST5, NAB2,
CD200R1L, ACTL10, NKX6-2, NOTCH4, LGALS7, NOC3L, C17orf67, KRT73, CCDC70, MMP16, HENMT1, CYSRT1, BCL3, ADAMTS10, ARC, ADAMTS15, MESP1, L3HYPDH, FGL2, C5orf46, LYSMD2, AK7, JPH2, APOL2, GSTT4,
DCN, HOXB4, NAPSA, CAV1, CALN1, MNDA, NEUROD1, NDC1, FAM181A, DNMT3L, LY6H, HOXB13, AVPR1A, HOXB5, LPP, LYL1, COBL, CACNG4, G6PC1, IL10, FMNL2, KRTAP4-4, ANKRD6, H2BC21, KCNAB2,
EYA1, EMILIN3, ASB16, MYH4, EFHD1, C8orf88, LMO4, KCNQ2, ELAPOR1, ANKRD45, ADAMTS1, BST1, KRAS, HOXC10, GPR55, CDKL3, DOCK10, APLP1, FEZ1, GOLT1A
